Structure: SM2L.ap
Species: Caenorhabditis elegans
Database: Alliance of Genome Resources curated wild-type expression
Description: post-embryonic cell of pedigree SM2L.ap
Identifier: WBbt:0007316
Parent terms: is a post-embryonic cell

Genes expressed here (1):
- dig-1 (Mesocentin): (Nematoda Life Stage, in situ reporter) PMID:16887823
